Gene set: BRAIN (part 2 of 3)
Species: Homo sapiens
Database: Enrichr library TISSUES Curated 2025
Set type: genes or proteins expressed in a tissue or cell type
Resource: https://tissues.jensenlab.org/Search

Genes, continued:
GPRC5B, GPRIN1, GPRIN2, GPRIN3, GPSM1, GPSM2, GPT, GPT2, GPX2, GPX4, GPX7, GPX8, GRAMD1A, GRAMD1B, GRAMD2A, GRAMD2B, GRAMD4, GRAP, GRB10, GRB2, GRB7, GREB1, GREB1L, GREM2, GRHL1,
GRIA1, GRIA2, GRIA3, GRIA4, GRID1, GRID2, GRID2IP, GRIK1, GRIK3, GRIK4, GRIK5, GRIN2A, GRIN2B, GRIN2C, GRIN2D, GRIN3A, GRIP2, GRIPAP1, GRK1, GRK3, GRK4, GRM2, GRM3, GRM4, GRM5,
GRM7, GRM8, GRN, GRPEL1, GRPEL2, GRPR, GRSF1, GRTP1, GRWD1, GSAP, GSDME, GSG1, GSG1L, GSK3A, GSKIP, GSN, GSPT2, GSTA1, GSTA4, GSTK1, GSTM2, GSTM3, GSTM5, GSTO2, GSTP1,
GSTT2B, GSX2, GTF2B, GTF2H1, GTF2H2, GTF2H3, GTF2IRD1, GTF2IRD2B, GTF3A, GTF3C1, GTF3C2, GTF3C3, GTF3C4, GTF3C5, GTF3C6, GTPBP1, GTPBP10, GTPBP3, GTPBP8, GTSE1, GTSF1L, GUCA1ANB-GUCA1A, GUCD1, GUCY1A1, GUCY1B1,
GUF1, GZF1, H1-0, H1-3, H1-8, H2AC25, H2AZ1, H2AZ2, H2BC11, H2BC14, H2BC18, H2BC21, H2BC9, H3C7, H4C15, HAAO, HACD2, HACD4, HACE1, HACL2, HADHA, HADHB, HAGH, HAGHL, HAND1,
HAP1, HAPLN2, HARS1, HAS2, HAS3, HAT1, HAUS2, HAUS3, HAUS4, HAUS5, HAUS6, HAUS7, HAUS8, HAX1, HBA1, HBA2, HBG1, HBG2, HBP1, HBS1L, HCCS, HCFC1, HCFC1R1, HCFC2, HCK,
HCN1, HCN2, HCN3, HCN4, HCRTR1, HDAC10, HDAC4, HDAC5, HDAC6, HDAC9, HDDC2, HDGF, HDHD2, HDX, HEATR3, HEATR5A, HEATR5B, HEATR9, HEBP1, HECTD1, HECTD2, HECTD3, HECTD4, HECW1, HECW2,
HEG1, HELLS, HELZ2, HEMGN, HEMK2, HENMT1, HEPACAM, HEPH, HEPN1, HERC3, HERC4, HERC5, HERC6, HERPUD1, HEXA, HEY1, HGS, HHAT, HHATL, HHIP, HHIPL1, HIBCH, HIC2, HID1, HIF1AN,
HIF3A, HIGD1A, HIGD2B, HIKESHI, HILPDA, HIP1, HIP1R, HIPK1, HIPK2, HIRA, HIVEP2, HIVEP3, HLA-A, HLA-B, HLA-DRB1, HLCS, HLF, HLX, HM13, HMBOX1, HMBS, HMCES, HMG20B, HMGB1, HMGB2,
HMGCL, HMGCLL1, HMGCR, HMGCS2, HMGN1, HMGN3, HMGN4, HMGN5, HMGXB3, HNMT, HNRNPA0, HNRNPA1L2, HNRNPA2B1, HNRNPA3, HNRNPC, HNRNPDL, HNRNPH1, HNRNPH2, HNRNPH3, HNRNPK, HNRNPL, HNRNPLL, HNRNPM, HNRNPR, HNRNPUL1,
HOGA1, HOMER1, HOMER2, HOMER3, HOMEZ, HOOK3, HOPX, HOXA10, HOXD1, HOXD3, HP1BP3, HPCA, HPCAL1, HPCAL4, HPGDS, HPRT1, HPS4, HPS5, HR, HRAS, HRH2, HRH3, HRNR, HS1BP3, HS2ST1,
HS3ST1, HS3ST2, HS3ST3A1, HS3ST4, HS3ST5, HS6ST1, HS6ST2, HS6ST3, HSBP1, HSBP1L1, HSD11B1, HSD11B1L, HSD17B1, HSD17B10, HSD17B12, HSD17B3, HSD17B4, HSD17B8, HSD3B2, HSDL1, HSDL2, HSF2, HSP90AA1, HSP90AB1, HSPA12A,
HSPA12B, HSPA13, HSPA1A, HSPA1B, HSPA2, HSPA4, HSPA5, HSPA8, HSPA9, HSPB1, HSPB8, HSPB9, HSPBAP1, HSPBP1, HSPD1, HSPE1, HTATSF1, HTR1A, HTR1E, HTR1F, HTR2A, HTR2B, HTR2C, HTR3A, HTR3B,
HTR4, HTR5A, HTR6, HTR7, HTRA2, HTRA3, HUWE1, HVCN1, HYAL2, HYAL4, HYCC1, HYCC2, HYDIN, HYI, HYKK, HYLS1, HYOU1, IAH1, IARS2, IBTK, ICA1, ICA1L, ICAM2, ICAM5, ICE1,
ICE2, ICMT, ICOSLG, ID2, ID3, IDH1, IDH2, IDH3A, IDH3G, IER2, IER3IP1, IFFO1, IFI16, IFI27, IFI44, IFI6, IFIT5, IFITM1, IFITM10, IFITM3, IFNA1, IFNA13, IFNA4, IFNA5, IFNA7,
IFNAR1, IFNGR1, IFRD1, IFRD2, IFT122, IFT140, IFT172, IFT22, IFT27, IFT38, IFT46, IFT56, IFT70B, IFT80, IGDCC4, IGF1, IGF1R, IGF2, IGFBP2, IGFBP5, IGFBP7, IGHMBP2, IGSF1, IGSF11, IGSF3,
IGSF9, IGSF9B, IKZF4, IL10RB, IL11RA, IL12B, IL12RB2, IL13RA1, IL13RA2, IL15, IL15RA, IL16, IL17D, IL18RAP, IL1R1, IL1RAP, IL1RAPL1, IL1RAPL2, IL20RA, IL20RB, IL32, IL33, IL34, IL3RA, ILDR1,
ILF3, ILK, IMMP1L, IMMP2L, IMMT, IMP4, IMPA1, IMPACT, IMPDH1, INA, INF2, ING1, ING3, ING4, ING5, INHA, INHBB, INHBC, INKA2, INO80, INO80C, INO80D, INPP4A, INPP4B, INPP5A,
INPP5E, INPP5F, INPP5J, INPP5K, INPPL1, INSIG2, INSL3, INSL5, INSM2, INSR, INSYN2A, INTS1, INTS11, INTS12, INTS14, INTS2, INTS3, INTS4, INTS5, INTS6, INTS6L, INTS7, INTS8, INTS9, INTU,
IP6K1, IP6K2, IP6K3, IPCEF1, IPMK, IPO13, IPO4, IPO9, IQCE, IQCF1, IQCF2, IQCF3, IQCJ-SCHIP1, IQCN, IQSEC1, IQSEC2, IQSEC3, IRAG1, IRAG2, IRAK1BP1, IRAK4, IREB2, IRF2BP1, IRF2BPL, IRF8,
IRGC, IRGQ, IRX1, IRX6, ISCA1, ISCA2, ISCU, ISG20, ISG20L2, ISLR2, ISOC1, ISOC2, ISY1-RAB43, ISYNA1, ITCH, ITGA1, ITGA10, ITGA3, ITGA6, ITGA7, ITGB4, ITGB5, ITGB8, ITGBL1, ITIH5,
ITLN2, ITM2A, ITM2B, ITM2C, ITPA, ITPK1, ITPKA, ITPKB, ITPR1, ITPRID1, ITPRID2, ITPRIP, ITSN1, ITSN2, IVD, IVNS1ABP, IWS1, IZUMO1, IZUMO4, JADE1, JAG1, JAG2, JAK1, JAK2, JAK3,
JAKMIP1, JAKMIP2, JAKMIP3, JAM2, JAM3, JAML, JAZF1, JCAD, JKAMP, JMJD1C, JMJD6, JMJD7, JMY, JPH3, JPH4, JPT1, JPT2, JRK, JTB, KALRN, KANK3, KANSL1, KANSL1L, KANSL3, KARS1,
KASH5, KAT2A, KAT6B, KAT7, KAT8, KATNA1, KATNAL1, KATNBL1, KATNIP, KAZN, KBTBD2, KBTBD3, KBTBD6, KBTBD7, KBTBD8, KCNA1, KCNA2, KCNA3, KCNA4, KCNA6, KCNAB1, KCNAB2, KCNAB3, KCNB1, KCNB2,
KCNC2, KCNC4, KCND1, KCND2, KCND3, KCNE4, KCNE5, KCNF1, KCNG1, KCNG3, KCNG4, KCNH1, KCNH2, KCNH3, KCNH4, KCNH5, KCNH6, KCNH7, KCNH8, KCNIP1, KCNIP2, KCNIP3, KCNIP4, KCNJ1, KCNJ10,
KCNJ13, KCNJ18, KCNJ2, KCNJ3, KCNJ4, KCNJ5, KCNJ6, KCNJ8, KCNK1, KCNK10, KCNK13, KCNK15, KCNK2, KCNK4, KCNK5, KCNK6, KCNK7, KCNK9, KCNMA1, KCNMB1, KCNMB3, KCNN1, KCNN2, KCNQ2, KCNQ3,
KCNQ5, KCNS1, KCNS2, KCNT1, KCNV1, KCNV2, KCP, KCTD1, KCTD10, KCTD13, KCTD14, KCTD15, KCTD16, KCTD17, KCTD18, KCTD20, KCTD21, KCTD3, KCTD4, KCTD7, KCTD8, KDELR2, KDM1A, KDM1B, KDM2A,
KDM2B, KDM3A, KDM3B, KDM4A, KDM4B, KDM4C, KDM4D, KDM6A, KDM6B, KDM8, KDSR, KEAP1, KEL, KHDC1, KHDC4, KHDRBS2, KHDRBS3, KHNYN, KHSRP, KIAA0319, KIAA0319L, KIAA0513, KIAA0586, KIAA0753, KIAA1191,
KIAA1210, KIAA1549, KIAA1549L, KIAA1586, KIAA1614, KIAA2013, KIDINS220, KIF13A, KIF13B, KIF15, KIF16B, KIF17, KIF19, KIF1A, KIF1B, KIF1C, KIF20A, KIF20B, KIF21A, KIF21B, KIF22, KIF24, KIF25, KIF26A, KIF26B,
KIF2A, KIF2B, KIF3A, KIF3B, KIF5A, KIF5C, KIF6, KIFAP3, KIFBP, KIFC1, KIFC2, KIFC3, KIRREL2, KIRREL3, KISS1R, KIT, KITLG, KIZ, KL, KLC1, KLC3, KLC4, KLF10, KLF12, KLF17,
KLF3, KLF4, KLF5, KLF6, KLF7, KLF8, KLHDC1, KLHDC2, KLHDC8B, KLHL1, KLHL13, KLHL14, KLHL15, KLHL18, KLHL2, KLHL20, KLHL21, KLHL22, KLHL23, KLHL25, KLHL29, KLHL3, KLHL35, KLHL4, KLHL42,
KLHL5, KLHL7, KLHL8, KLHL9, KLK11, KLK15, KLK6, KLK8, KMT2A, KMT2B, KMT2C, KNCN, KNDC1, KNL1, KPNA3, KPNB1, KRABD1, KRABD4, KREMEN2, KRIT1, KRT13, KRT14, KRT17, KRT222, KRT4,
KRT5, KRT6A, KRT72, KRT83, KRTAP22-1, KRTAP3-3, KRTAP5-2, KRTAP5-3, KRTCAP2, KSR1, KTN1, KY, KYAT1, L1CAM, L3MBTL1, L3MBTL2, L3MBTL3, LACTB, LACTB2, LALBA, LAMA4, LAMA5, LAMC2, LAMP1, LAMP5,
LAMTOR3, LAMTOR4, LANCL1, LANCL3, LAPTM4B, LARGE1, LARGE2, LARP1, LARP1B, LARP4B, LARP6, LARP7, LARS1, LASP1, LAYN, LBR, LCAT, LCE3D, LCMT1, LCMT2, LCN1, LCN15, LCNL1, LCOR, LCORL,
LDAF1, LDAH, LDB2, LDHAL6A, LDHC, LDHD, LDLR, LDLRAD2, LDLRAD3, LDLRAD4, LDLRAP1, LDOC1, LEF1, LEMD2, LENG8, LEPROT, LEPROTL1, LETM1, LETMD1, LGALS1, LGALS12, LGALS14, LGALS3, LGALS7B, LGALS8,
LGALSL, LGI1, LGI2, LGI3, LGI4, LGR4, LHB, LHFPL1, LHFPL2, LHFPL3, LHFPL5, LHFPL6, LHPP, LHX1, LHX2, LHX6, LIG4, LILRA1, LILRB4, LIMA1, LIMCH1, LIMD1, LIMD2, LIMK1, LIMS2,
LIMS3, LIMS4, LIN52, LIN54, LIN7A, LIN7B, LINGO1, LINGO2, LIX1, LLGL1, LLGL2, LLPH, LMAN1, LMAN2, LMAN2L, LMBR1, LMBR1L, LMBRD1, LMCD1, LMNA, LMNB1, LMNTD1, LMNTD2, LMO2, LMO3,
LMO7, LMOD3, LMTK1, LMTK2, LMTK3, LNPEP, LNPK, LNX1, LOC102723996, LOC102724023, LOC102724560, LOC112694756, LONP1, LONP2, LONRF1, LONRF2, LOXHD1, LOXL1, LPAR1, LPAR4, LPAR5, LPAR6, LPCAT1, LPCAT4, LPIN1,
LPL, LRATD1, LRATD2, LRCH1, LRCH3, LRFN1, LRFN2, LRFN4, LRFN5, LRGUK, LRIF1, LRIG2, LRIT3, LRP10, LRP11, LRP12, LRP3, LRP6, LRPAP1, LRPPRC, LRRC14, LRRC15, LRRC2, LRRC23, LRRC24,
LRRC26, LRRC27, LRRC34, LRRC37A3, LRRC3B, LRRC41, LRRC43, LRRC47, LRRC49, LRRC4B, LRRC4C, LRRC55, LRRC56, LRRC57, LRRC59, LRRC61, LRRC63, LRRC7, LRRC70, LRRC8A, LRRC8B, LRRCC1, LRRD1, LRRIQ1, LRRK2,
LRRN1, LRRN2, LRRN3, LRRN4, LRRTM1, LRRTM2, LRRTM3, LRSAM1, LRTM1, LRTM2, LRTOMT, LRWD1, LSM1, LSM11, LSM12, LSM14A, LSM2, LSM4, LSM5, LSM8, LSMEM2, LSR, LTBP1, LTC4S, LTN1,
LUC7L2, LUC7L3, LURAP1, LXN, LY6D, LY6E, LY6H, LY6K, LYN, LYPD1, LYPD5, LYPD6, LYPD6B, LYPLA1, LYRM7, LYRM9, LYSET, LYSMD1, LZTR1, LZTS1, LZTS2, LZTS3, MAB21L1, MAB21L2, MACF1,
MACO1, MACROD1, MAD1L1, MAD2L1, MAD2L1BP, MAD2L2, MADCAM1, MAF1, MAFB, MAG, MAGEA6, MAGED4, MAGED4B, MAGEE2, MAGEH1, MAGEL2, MAGI1, MAGI2, MAGI3, MAGOHB, MAGT1, MAK16, MAL2, MALSU1, MAML2,
MAML3, MAMLD1, MAMSTR, MAN1A2, MAN1B1, MAN1C1, MAN2A2, MAN2B2, MAN2C1, MANEAL, MAOA, MAP10, MAP1B, MAP1LC3A, MAP1LC3B, MAP1LC3B2, MAP1S, MAP2K3, MAP2K4, MAP2K5, MAP2K7, MAP3K10, MAP3K11, MAP3K13, MAP3K14,
MAP3K19, MAP3K2, MAP3K20, MAP3K3, MAP3K4, MAP3K5, MAP3K6, MAP3K7CL, MAP3K8, MAP4, MAP4K4, MAP6, MAP7, MAP7D1, MAP7D2, MAP7D3, MAP9, MAPDA, MAPK11, MAPK13, MAPK15, MAPK4, MAPK7, MAPK8, MAPK8IP1,
MAPK8IP2, MAPK8IP3, MAPK9, MAPKAP1, MAPKAPK5, MAPKBP1, MAPRE1, MAPRE2, MAPRE3, MAPT, MARCHF1, MARCHF2, MARCHF3, MARCHF4, MARCHF6, MARCHF9, MARCKS, MARCKSL1, MARF1, MARK4, MARS1, MARS2, MARVELD1, MARVELD2, MASP1,
MAST3, MAST4, MAT2B, MATCAP1, MATCAP2, MATK, MATN2, MATR3, MAU2, MAVS, MAX, MB21D2, MBD4, MBD5, MBD6, MBLAC1, MBLAC2, MBNL1, MBNL2, MBOAT1, MBOAT2, MC4R, MCAT, MCC, MCEMP1,
MCF2, MCF2L, MCF2L2, MCFD2, MCHR1, MCHR2, MCL1, MCM3AP, MCM6, MCM7, MCM9, MCOLN1, MCTP1, MCTP2, MCTS1, MDFI, MDGA1, MDGA2, MDH1B, MDK, MDM4, MDN1, MDP1, MEAF6, MEAK7,
MECR, MED12, MED12L, MED13, MED13L, MED15, MED19, MED21, MED22, MED23, MED29, MED4, MED9, MEF2A, MEF2B, MEF2C, MEGF10, MEGF11, MEGF6, MEGF8, MEGF9, MEIOB, MEIS2, MEIS3, MEPCE,
METAP1, METAP1D, METAP2, METTL1, METTL13, METTL14, METTL15, METTL18, METTL21A, METTL22, METTL24, METTL2A, METTL4, METTL5, METTL6, MEX3B, MEX3D, MFAP3L, MFHAS1, MFN1, MFN2, MFSD1, MFSD11, MFSD12, MFSD6,
MFSD8, MGA, MGAT5B, MGLL, MGP, MGRN1, MGST1, MGST3, MIA3, MIB1, MIB2, MICAL1, MICAL2, MICAL3, MICALL1, MICALL2, MICOS13, MICU1, MICU2, MICU3, MID2, MIDEAS, MIEN1, MIER2, MIGA1,
MIGA2, MINAR1, MINDY1, MINDY2, MINDY3, MINDY4, MINK1, MINPP1, MIOS, MIPOL1, MIS18A, MIS18BP1, MISP, MITD1, MITF, MIURF, MIXL1, MKKS, MKLN1, MKNK2, MKRN1, MKRN2, MKX, MLANA, MLC1,
MLF1, MLF2, MLH1, MLH3, MLIP, MLLT11, MLLT3, MLXIP, MLXIPL, MMAA, MMACHC, MMADHC, MMD, MMD2, MMGT1, MMP12, MMP15, MMP16, MMP2, MMP24, MMS19, MN1, MND1, MNMIP1, MNT,
MOAP1, MOB1B, MOB2, MOB4, MOBP, MOG, MOGAT2, MOGAT3, MOGS, MOK, MON1A, MON1B, MON2, MORC2, MORF4L1, MORN4, MOSPD1, MOSPD2, MOV10, MOV10L1, MOXD1, MPC2, MPEG1, MPG, MPHOSPH10,
MPHOSPH6, MPP2, MPP3, MPP4, MPP7, MPPED1, MPPED2, MPST, MPV17L2, MPZ, MRAP, MRAP2, MRAS, MRC2, MRE11, MRFAP1, MRFAP1L1, MRGPRF, MRGPRX2, MRGPRX3, MRI1, MRLN, MRM3, MRO, MROH1,
MROH7, MRPL10, MRPL11, MRPL13, MRPL15, MRPL18, MRPL30, MRPL33, MRPL36, MRPL41, MRPL42, MRPL43, MRPL45, MRPL46, MRPL50, MRPL52, MRPL55, MRPL57, MRPS10, MRPS17, MRPS18B, MRPS18C, MRPS2, MRPS21, MRPS22,
MRPS25, MRPS34, MRPS35, MRPS6, MRRF, MRTFA, MRTFB, MS4A15, MS4A5, MS4A8, MSANTD3-TMEFF1, MSANTD4, MSH6, MSI1, MSL2, MSL3, MSMO1, MSRA, MSRB2, MSS51, MSTO1, MT1F, MT1H, MT2A, MT3,
MTA1, MTA2, MTA3, MTAP, MTCH1, MTCH2, MTCL1, MTCL2, MTDH, MTERF1, MTERF2, MTFMT, MTFP1, MTFR1L, MTG2, MTHFD1, MTHFD2, MTHFR, MTHFSD, MTMR1, MTMR11, MTMR14, MTMR2, MTMR3, MTMR4,
MTMR7, MTMR9, MTNR1A, MTOR, MTPAP, MTRES1, MTREX, MTRF1, MTSS1, MTURN, MTUS1, MTUS2, MUC20, MUL1, MUS81, MUSK, MUSTN1, MVB12B, MX2, MXD1, MXI1, MXRA5, MXRA8, MYADM, MYADML2,
MYBBP1A, MYBL2, MYBPC1, MYCBP2, MYCL, MYCN, MYCT1, MYEF2, MYH10, MYH11, MYH14, MYH15, MYH2, MYH7B, MYL12B, MYL6, MYL6B, MYLIP, MYLK, MYNN, MYO10, MYO15A, MYO15B, MYO16, MYO18A,
MYO19, MYO1D, MYO1H, MYO3A, MYO5A, MYO5B, MYO6, MYO9A, MYOC, MYOF, MYOM3, MYORG, MYRF, MYRFL, MYRIP, MYSM1, MYT1L, MYZAP, MZT2B, N4BP1, N4BP2, N4BP3, NAA15, NAA20, NAA35,
NAA60, NAB1, NACA, NACAD, NADK, NADK2, NADSYN1, NAE1, NAF1, NAGK, NAIP, NALCN, NALF1, NANOS1, NANOS3, NANP, NAP1L1, NAP1L2, NAP1L3, NAP1L4, NAP1L5, NAPB, NAPEPLD, NAPG, NAPSA,
NARS1, NARS2, NAT10, NAT16, NAT9, NAV1, NAV2, NAV3, NAXD, NAXE, NBEA, NBEAL1, NBEAL2, NBPF11, NBPF12, NBPF26, NBPF3, NCALD, NCAM1, NCAM2, NCAPD3, NCAPH2, NCBP1, NCBP2, NCBP3,
NCDN, NCEH1, NCKAP1, NCKAP5, NCKAP5L, NCKIPSD, NCLN, NCMAP, NCOA3, NCOA5, NCOA6, NCOA7, NCOR1, NCOR2, NCR3LG1, NDC1, NDC80, NDEL1, NDFIP1, NDFIP2, NDNF, NDOR1, NDP, NDRG1, NDRG2,
NDRG4, NDST2, NDST3, NDST4, NDUFA13, NDUFA2, NDUFA8, NDUFAB1, NDUFAF2, NDUFAF4, NDUFAF5, NDUFAF6, NDUFB1, NDUFB11, NDUFB4, NDUFB5, NDUFB6, NDUFB7, NDUFB8, NDUFB9, NDUFC1, NDUFS1, NDUFS3, NDUFS7, NDUFV1,
NDUFV3, NEBL, NECAB1, NECAB2, NECAB3, NECAP1, NECTIN1, NECTIN2, NECTIN3, NEDD4, NEDD4L, NEDD9, NEFH, NEFL, NEFM, NEGR1, NEIL2, NEK1, NEK4, NEK6, NEK8, NEK9, NELFA, NELFB, NELL1,
NELL2, NEMF, NEMP1, NENF, NEO1, NETO1, NETO2, NEU3, NEURL1, NEURL2, NEURL4, NEUROD1, NEUROD2, NEUROD4, NEUROD6, NEUROG1, NEUROG2, NEXMIF, NF2, NFASC, NFAT5, NFATC1, NFATC2IP, NFIA, NFIB,
NFIX, NFKB1, NFKBIA, NFKBIE, NFKBIL1, NFKBIZ, NFRKB, NFU1, NFXL1, NFYC, NGB, NGDN, NGEF, NGF, NGFR, NGLY1, NGRN, NHERF1, NHERF2, NHLH1, NHLH2, NHLRC1, NHSL1, NHSL2, NHSL3,
NID1, NIF3L1, NIFK, NIM1K, NIN, NINJ2, NINL, NIPA1, NIPAL3, NIPBL, NIPSNAP3A, NISCH, NIT1, NKAIN1, NKAIN2, NKAIN4, NKAPD1, NKAPL, NKD1, NKIRAS1, NKIRAS2, NKPD1, NKRF, NKX2-2, NKX2-8,
NKX6-2, NKX6-3, NLE1, NLGN1, NLGN2, NLGN3, NLGN4X, NLGN4Y, NLK, NLN, NLRC4, NLRC5, NLRP1, NLRP2, NLRP2B, NLRP3, NLRP4, NLRX1, NME1, NME5, NME6, NME7, NME8, NME9, NMNAT2,
NMNAT3, NMRK1, NMS, NMT1, NMU, NNAT, NOC2L, NOC4L, NODAL, NOG, NOL10, NOL11, NOL3, NOL4, NOL6, NOL9, NOP14, NOP56, NOP58, NOP9, NOS1AP, NOSIP, NOTCH1, NOTCH2, NOTCH2NLB,
NOTO, NOVA1, NOVA2, NOXA1, NPAS1, NPAS3, NPAS4, NPAT, NPC1, NPC2, NPDC1, NPEPL1, NPEPPS, NPFFR2, NPHP3, NPHP4, NPIPB5, NPL, NPLOC4, NPM2, NPNT, NPPC, NPRL2, NPSR1, NPTN,
NPTX1, NPTX2, NPVF, NPY, NPY1R, NPY2R, NPY5R, NQO1, NQO2, NR1D2, NR1H2, NR1H3, NR2E1, NR2F2, NR4A1, NR4A2, NR4A3, NRAS, NRBF2, NRBP1, NRBP2, NRCAM, NRDE2, NREP, NRG1,
NRG2, NRG3, NRGN, NRIP2, NRM, NRN1, NRP2, NRSN1, NRSN2, NRXN1, NRXN2, NRXN3, NSD2, NSD3, NSF, NSFL1C, NSG1, NSG2, NSMAF, NSMCE3, NSMF, NSRP1, NSUN3, NSUN4, NSUN7,
NT5C, NT5C2, NT5C3A, NT5DC1, NT5DC2, NT5DC4, NT5M, NTAQ1, NTF3, NTMT1, NTN1, NTN4, NTNG2, NTPCR, NTRK1, NTRK2, NTRK3, NTS, NTSR1, NTSR2, NUAK1, NUBP2, NUCKS1, NUDC, NUDCD1,
NUDCD3, NUDT12, NUDT16, NUDT18, NUDT19, NUDT21, NUDT3, NUDT4, NUDT9, NUFIP2, NUMB, NUP153, NUP155, NUP210, NUP214, NUP54, NUP58, NUP62, NUP93, NUPR1, NVL, NWD1, NWD2, NXF1, NXF2,
NXF2B, NXF3, NXN, NXNL2, NXPE3, NXPH1, NXPH3, NXPH4, NYAP1, NYAP2, NYNRIN, NYX, OAS1, OAS3, OASL, OAT, OAZ1, OBI1, OBSCN, OBSL1, OCIAD1, OCLN, OCRL, ODAD2, ODAD4,
ODF2L, ODR4, OGA, OGDHL, OGFOD1, OGFOD2, OGG1, OGN, OGT, OLA1, OLAH, OLFM1, OLFM2, OLFM3, OLIG1, OLIG2, OLR1, OMA1, OMD, OMG, OPA3, OPALIN, OPCML, OPHN1, OPN4,
OPRD1, OPRM1, OPTN, OR10A5, OR10AD1, OR10J1, OR12D2, OR13A1, OR13J1, OR2A7, OR2C1, OR2G3, OR2H2, OR2L13, OR2L2, OR2S2, OR2W3, OR51B2, OR51B5, OR51I2, OR52B2, OR5C1, OR6A2, OR7A5, OR8B8,
ORAI2, ORC3, ORC4, ORMDL1, ORMDL2, ORMDL3, OS9, OSBP2, OSBPL2, OSBPL3, OSBPL5, OSBPL6, OSBPL7, OSBPL8, OSCP1, OSGEP, OSGEPL1, OSR1, OSTC, OTC, OTOF, OTOR, OTOS, OTUD3, OTUD4,
OTUD5, OTUD6B, OTUD7A, OTUD7B, OTX1, OTX2, OXCT1, OXNAD1, P2RX2, P2RX3, P2RX4, P2RX5, P2RX6, P2RX7, P2RY1, P2RY12, P2RY13, P2RY6, P3H4, P4HA1, P4HA2, P4HB, P4HTM, PA2G4, PAAF1,
PABPC1L2A, PABPC1L2B, PABPC5, PABPN1, PACC1, PACS1, PACS2, PACSIN1, PACSIN2, PADI2, PADI3, PADI4, PADI6, PAFAH1B1, PAFAH1B2, PAFAH2, PAG1, PAIP2, PAIP2B, PAK4, PALD1, PALLD, PALM, PALM2AKAP2, PALS1,
PANK1, PANK2, PANK4, PANX2, PAOX, PAPLN, PAPOLA, PAPOLG, PAPSS1, PAQR4, PAQR6, PAQR8, PARD6A, PARG, PARK7, PARM1, PARN, PARP1, PARP11, PARP14, PARP16, PARP2, PARP3, PARP9, PARS2,
PARVA, PARVB, PARVG, PATE1, PAX6, PAXBP1, PAXIP1, PAXX, PBK, PBX1, PCBP1, PCBP2, PCBP3, PCBP4, PCCB, PCDH1, PCDH10, PCDH11X, PCDH11Y, PCDH15, PCDH17, PCDH18, PCDH20, PCDH8, PCDH9,
PCDHA1, PCDHA10, PCDHA11, PCDHA12, PCDHA13, PCDHA2, PCDHA3, PCDHA4, PCDHA5, PCDHA6, PCDHA7, PCDHA8, PCDHA9, PCDHAC1, PCDHAC2, PCDHB1, PCDHB10, PCDHB11, PCDHB12, PCDHB15, PCDHB16, PCDHB3, PCDHB6, PCDHB7, PCDHGA1,
PCDHGA10, PCDHGA11, PCDHGA12, PCDHGA2, PCDHGA3, PCDHGA4, PCDHGA5, PCDHGA6, PCDHGA7, PCDHGA8, PCDHGA9, PCDHGB1, PCDHGB2, PCDHGB3, PCDHGB4, PCDHGB5, PCDHGB6, PCDHGB7, PCDHGC3, PCDHGC4, PCDHGC5, PCF11, PCGF5, PCID2, PCLAF,
PCLO, PCM1, PCMT1, PCMTD2, PCNP, PCNT, PCNX1, PCNX2, PCNX4, PCOLCE, PCP4, PCSK1N, PCSK2, PCSK6, PCSK9, PCYOX1, PCYT1A, PCYT1B, PDCD11, PDCD1LG2, PDCD2, PDCD4, PDCD5, PDCD6, PDCD6IP,
PDCL, PDCL2, PDE10A, PDE1A, PDE1B, PDE2A, PDE4A, PDE4B, PDE4C, PDE4D, PDE4DIP, PDE5A, PDE6B, PDE6H, PDE7B, PDE8A, PDE8B, PDE9A, PDGFB, PDGFC, PDGFRA, PDGFRB, PDGFRL, PDHA1, PDHB,
PDHX, PDIA2, PDIA3, PDIA6, PDIK1L, PDILT, PDK2, PDLIM2, PDLIM4, PDLIM7, PDP2, PDPK1, PDPN, PDPR, PDRG1, PDSS1, PDXDC1, PDXP, PDYN, PDZD11, PDZD2, PDZD4, PDZD7, PDZRN3, PDZRN4,
PEA15, PEAK1, PEBP1, PECAM1, PEG10, PEG3, PELI3, PELO, PELP1, PEMT, PENK, PEPD, PER1, PER2, PEX10, PEX12, PEX14, PEX19, PEX26, PEX5L, PEX7, PFAS, PFDN5, PFKFB2, PFKFB3,
PFKM, PFKP, PFN1, PFN2, PGA3, PGA5, PGAM4, PGAP1, PGAP3, PGAP4, PGBD1, PGBD2, PGBD5, PGK1, PGK2, PGLS, PGM1, PGM2L1, PGPEP1, PGRMC1, PHACTR1, PHACTR2, PHACTR3, PHACTR4, PHB1,
PHC2, PHC3, PHETA1, PHEX, PHF13, PHF14, PHF2, PHF20, PHF20L1, PHF21A, PHF21B, PHF23, PHF24, PHF3, PHF6, PHF8, PHGDH, PHIP, PHKA1, PHKA2, PHKG2, PHLDA1, PHLDA3, PHLDB1, PHLPP1,
PHLPP2, PHOSPHO1, PHOSPHO2, PHOX2A, PHOX2B, PHPT1, PHRF1, PHTF2, PHYH, PHYHD1, PHYHIP, PHYHIPL, PHYKPL, PI15, PI16, PI3, PI4K2A, PI4K2B, PI4KB, PIANP, PIAS1, PIAS2, PIAS4, PICALM, PID1,
PIDD1, PIEZO2, PIF1, PIGA, PIGG, PIGH, PIGK, PIGM, PIGP, PIGT, PIGU, PIGW, PIGX, PIH1D1, PIK3AP1, PIK3IP1, PIK3R1, PIK3R2, PIK3R3, PIKFYVE, PIN4, PIP4K2A, PIP4K2B, PIP4P1, PIP4P2,
PIP5K1A, PIP5K1B, PIP5K1C, PIP5KL1, PIRT, PISD, PITHD1, PITPNA, PITPNB, PITPNC1, PITPNM1, PITPNM2, PITPNM3, PITRM1, PITX2, PIWIL4, PJA1, PJA2, PKD2L1, PKIB, PKM, PKMYT1, PKN1, PKNOX2, PKP2,
PKP4, PLA1A, PLA2G15, PLA2G3, PLA2G4B, PLA2G4C, PLA2G4D, PLA2G5, PLA2G6, PLA2R1, PLAA, PLAAT3, PLAG1, PLAGL1, PLAT, PLB1, PLCB1, PLCB4, PLCD1, PLCD3, PLCD4, PLCE1, PLCG1, PLCH1, PLCH2,
PLCL1, PLCL2, PLD2, PLD3, PLD5, PLD6, PLEKHA3, PLEKHA4, PLEKHA5, PLEKHA7, PLEKHA8, PLEKHB1, PLEKHB2, PLEKHF1, PLEKHG1, PLEKHG3, PLEKHG4, PLEKHG4B, PLEKHG5, PLEKHH1, PLEKHH2, PLEKHH3, PLEKHM1, PLEKHM2, PLEKHM3,
PLIN1, PLIN4, PLK3, PLK5, PLLP, PLPBP, PLPP1, PLPP3, PLPP4, PLPP6, PLPP7, PLPPR1, PLPPR2, PLPPR3, PLPPR4, PLPPR5, PLS3, PLSCR3, PLSCR4, PLTP, PLXDC1, PLXNA2, PLXNA3, PLXNA4, PLXNB1,
PLXNB2, PLXNB3, PLXNC1, PLXND1, PM20D1, PM20D2, PMCH, PMF1-BGLAP, PML, PMM1, PMP2, PMS2, PNCK, PNISR, PNKD, PNLDC1, PNMA1, PNMA2, PNMA3, PNMA5, PNN, PNOC, PNPLA2, PNPLA3, PNPLA4,
PNPLA5, PNPLA6, PNPLA7, PNPLA8, PNPO, POC1B-GALNT4, POC5, PODN, PODXL2, POFUT1, POFUT2, POFUT3, POGK, POGLUT1, POGZ, POLD2, POLDIP3, POLG2, POLGARF, POLI, POLK, POLM, POLN, POLR1A, POLR1D,
POLR2A, POLR2B, POLR2C, POLR2G, POLR2I, POLR2J, POLR2L, POLR2M, POLR3E, POLR3F, POLR3G, POLR3H, POLR3K, POM121, POMC, POMGNT1, POMGNT2, POMK, POMT1, POMT2, PON1, PON2, POPDC3, PORCN, POTEF,
POU1F1, POU2F3, POU3F2, POU3F3, POU3F4, POU6F1, PPA1, PPA2, PPAN-P2RY11, PPARA, PPARD, PPARGC1A, PPCS, PPEF1, PPFIA1, PPFIA2, PPFIA3, PPFIA4, PPFIBP1, PPHLN1, PPIA, PPIB, PPID, PPIE, PPIH,
PPIL1, PPIL2, PPIL3, PPIL4, PPIP5K1, PPIP5K2, PPL, PPM1B, PPM1D, PPM1E, PPM1F, PPM1H, PPM1J, PPM1K, PPM1L, PPM1N, PPME1, PPP1CB, PPP1R10, PPP1R11, PPP1R12A, PPP1R12B, PPP1R13B, PPP1R15A, PPP1R16B,
PPP1R17, PPP1R18, PPP1R1A, PPP1R1B, PPP1R21, PPP1R26, PPP1R27, PPP1R37, PPP1R3C, PPP1R3D, PPP1R3F, PPP1R7, PPP1R9A, PPP1R9B, PPP2R1A, PPP2R1B, PPP2R2A, PPP2R2B, PPP2R2C, PPP2R2D, PPP2R3A, PPP2R3B, PPP2R3C, PPP2R5A, PPP2R5B,
PPP2R5C, PPP2R5D, PPP2R5E, PPP3CA, PPP4R1, PPP4R2, PPP4R3A, PPP4R3B, PPP4R4, PPP5C, PPP6C, PPP6R1, PPP6R2, PPP6R3, PPRC1, PPT1, PPT2, PPTC7, PQBP1, PRAF2, PRAG1, PRAME, PRB4, PRCC, PRCD,
PRCP, PRDM10, PRDM11, PRDM16, PRDM2, PRDM5, PRDM8, PRDX1, PRDX2, PRDX3, PRDX4, PRDX5, PREB, PRELID1, PRELID2, PRELID3A, PREPL, PREX1, PREX2, PRG2, PRICKLE1, PRICKLE4, PRKAA1, PRKAB1, PRKAB2,
PRKACB, PRKACG, PRKAG2, PRKAR1B, PRKAR2A, PRKAR2B, PRKCA, PRKCB, PRKCD, PRKCG, PRKCH, PRKCQ, PRKCSH, PRKCZ, PRKDC, PRKN, PRKRA, PRKRIP1, PRKX, PRLH, PRM2, PRMT1, PRMT2, PRMT3, PRMT6,
PRMT7, PRMT8, PRMT9, PRND, PRNP, PROC, PRODH, PROKR2, PROM2, PRORP, PROX1, PRP4K, PRPF18, PRPF31, PRPF38A, PRPF40A, PRPF40B, PRPH2, PRPS1L1, PRPSAP1, PRPSAP2, PRR12, PRR13, PRR16, PRR19,
PRR5L, PRRC2A, PRRC2B, PRRC2C, PRRG1, PRRT1, PRRT2, PRRT3, PRSS12, PRSS22, PRSS3, PRSS33, PRSS35, PRSS55, PRSS58, PRTFDC1, PRUNE1, PRUNE2, PRX, PRXL2B, PSAPL1, PSD2, PSD3, PSD4, PSEN1,
PSEN2, PSENEN, PSMA1, PSMA2, PSMA4, PSMA6, PSMA7, PSMB1, PSMB2, PSMB3, PSMB4, PSMB5, PSMB6, PSMC1, PSMC2, PSMC3, PSMC5, PSMC6, PSMD10, PSMD12, PSMD13, PSMD14, PSMD4, PSMD6, PSMD9,
PSME3, PSME4, PSRC1, PSTK, PSTPIP1, PTAFR, PTCD1, PTCH1, PTCHD1, PTCHD4, PTDSS1, PTDSS2, PTER, PTGDR, PTGDS, PTGER4, PTGES2, PTGES3, PTGES3L-AARSD1, PTGFRN, PTGIS, PTGR1, PTGR2, PTGS1, PTH1R,
PTH2, PTH2R, PTHLH, PTK2, PTK2B, PTN, PTOV1, PTP4A1, PTP4A2, PTPDC1, PTPN11, PTPN12, PTPN13, PTPN18, PTPN2, PTPN23, PTPN3, PTPN4, PTPN5, PTPN7, PTPRA, PTPRE, PTPRF, PTPRG, PTPRK,
PTPRN, PTPRN2, PTPRR, PTPRS, PTPRT, PTPRU, PTPRZ1, PTS, PTX3, PUDP, PUF60, PUM1, PUM2, PUS10, PUS7, PUS7L, PVALB, PWP2, PWWP2A, PWWP3A, PWWP3B, PXDC1, PXDN, PXMP4, PYCR1,
PYCR3, PYDC1, PYGB, PYGL, PYGO1, PYGO2, PYROXD1, PYY, QARS1, QDPR, QKI, QPCT, QPCTL, QPRT, QRFPR, QRSL1, QSER1, QSOX1, QTMAN, QTRT1, R3HCC1, R3HDM1, R3HDM2, RAB10, RAB11A
